# protein kinase D signaling

Organism: Homo sapiens
Source: miEAA, miRPathDB GO Biological process mature

microRNAs (1):
- hsa-miR-378a-3p
